regulation of glucose metabolic process
Danio rerio, FishEnrichr library Phenotype GeneRIF Predicted zscore

Set type: genes predicted for the term from their co-expression with genes already linked to it

Genes (93):
macf1a, creb3l2, mvp, msrb3, kdr, pgk1, mustn1b, gata6, notch1b, flncb, il6st, heg1, zeb1b, nppa, popdc2, unc45b, net1, gpib, bmp10, trim63a, myo1ea, dusp6, sulf1, gapdh, itgav,
ybx1, myo18aa, rock2a, kcnh6a, actc2, hspb7, cavin1b, myh10, jupa, trpv4, sdc2, cmlc1, rpl5a, vclb, cdh2, tp63, nppb, fzd2, mcamb, cemip2, tbx20, ehd1b, enc3, lfng, angptl2b,
rnf207b, ppp2r3a, wwtr1, amotl2a, rab11a, lum, krt8, pard6gb, aqp8a.1, cdh5, vgll4b, tnnt2a, col1a1b, ism1, jam3b, mmp14b, dlx3b, myo1cb, dtnba, vdac2, wls, cd2ap, styxl2, plod1a, ltbp3,
itgb1a, tgfb3, myo18ab, slit3, smyd1b, mef2ca, gas6, igf2b, smad1, plxnb2a.1, lama5, lrrc39, gata5, hspb11, col18a1a, yap1, mylk3, gna12a
